Gene set: MP_DECREASED_IGG1_LEVEL
Species: Mus musculus
Database: MSigDB 2026.2.Mm, Mammalian Phenotype Ontology
Description: less than normal immunoglobulin class G1 level
Exact source: MP:0008495

Members (123):
- Adgrg3 (adhesion G protein-coupled receptor G3)
- Aicda (activation-induced cytidine deaminase)
- Akap13 (A kinase anchor protein 13)
- Arhgef4 (Rho guanine nucleotide exchange factor 4)
- Arid3a (AT-rich interaction domain 3A)
- Atp11c (ATPase, class VI, type 11C)
- Bach2 (BTB and CNC homology, basic leucine zipper transcription factor 2)
- Batf (basic leucine zipper transcription factor, ATF-like)
- Bcl6 (B cell leukemia/lymphoma 6)
- Birc3 (baculoviral IAP repeat-containing 3)
- Bmal1 (basic helix-loop-helix ARNT like 1)
- C3ar1 (complement component 3a receptor 1)
- Card11 (caspase recruitment domain family, member 11)
- Cd19 (CD19 antigen)
- Cd207 (CD207 antigen)
- Cd22 (CD22 antigen)
- Cd274 (CD274 antigen)
- Cd28 (CD28 antigen)
- Cd36 (CD36 molecule)
- Cd37 (CD37 antigen)
- Cd40 (CD40 antigen)
- Cd40lg (CD40 ligand)
- Cd79a (CD79A antigen (immunoglobulin-associated alpha))
- Cd79b (CD79B antigen)
- Cd81 (CD81 antigen)
- Cd83 (CD83 antigen)
- Cr2 (complement receptor 2)
- Dbnl (drebrin-like)
- Dll1 (delta like canonical Notch ligand 1)
- Ercc6l2 (excision repair cross-complementing rodent repair deficiency, complementation group 6 like 2)
- Fcer1g (Fc receptor, IgE, high affinity I, gamma polypeptide)
- Fcer2a (Fc receptor, IgE, low affinity II, alpha polypeptide)
- Fcmr (Fc fragment of IgM receptor)
- Fli1 (Fli1 proto-oncogene, ETS transcription factor)
- Fnip1 (folliculin interacting protein 1)
- Fpr2 (formyl peptide receptor 2)
- Gcnt3 (glucosaminyl (N-acetyl) transferase 3, mucin type)
- Gimap5 (GTPase, IMAP family member 5)
- Glt8d2 (glycosyltransferase 8 domain containing 2)
- H2-Ab1 (histocompatibility 2, class II antigen A, beta 1)
- Hells (helicase, lymphoid specific)
- Hoxc4 (homeobox C4)
- Hrh4 (histamine receptor H4)
- Icos (inducible T cell co-stimulator)
- Icosl (icos ligand)
- Ifnar2 (interferon (alpha and beta) receptor 2)
- Ighg1 (immunoglobulin heavy constant gamma 1 (G1m marker))
- Ighm (immunoglobulin heavy constant mu)
- Igll1 (immunoglobulin lambda-like polypeptide 1)
- Il13 (interleukin 13)
- Il17a (interleukin 17A)
- Il21 (interleukin 21)
- Il21r (interleukin 21 receptor)
- Il4 (interleukin 4)
- Il4ra (interleukin 4 receptor, alpha)
- Il5ra (interleukin 5 receptor, alpha)
- Il6st (interleukin 6 signal transducer)
- Irf4 (interferon regulatory factor 4)
- Itfg2 (integrin alpha FG-GAP repeat containing 2)
- Itpkb (inositol 1,4,5-trisphosphate 3-kinase B)
- Klra8 (killer cell lectin-like receptor, subfamily A, member 8)
- Lair1 (leukocyte-associated Ig-like receptor 1)
- Lck (lck proto-oncogene, Src family tyrosine kinase)
- Lta (lymphotoxin A)
- Ltb (lymphotoxin B)
- Map3k8 (mitogen-activated protein kinase kinase kinase 8)
- Map4k3 (mitogen-activated protein kinase kinase kinase kinase 3)
- Mavs (mitochondrial antiviral signaling protein)
- Mir155 (microRNA 155)
- Msh2 (mutS homolog 2)
- Mybl1 (Myb proto-oncogene like 1)
- Nedd4 (neural precursor cell expressed, developmentally down-regulated 4)
- Nfatc1 (nuclear factor of activated T cells, cytoplasmic, calcineurin dependent 1)
- Nfil3 (nuclear factor, interleukin 3, regulated)
- Nfkb1 (nuclear factor of kappa light polypeptide gene enhancer in B cells 1, p105)
- Nfkb2 (nuclear factor of kappa light polypeptide gene enhancer in B cells 2, p49/p100)
- Nfkbia (nuclear factor of kappa light polypeptide gene enhancer in B cells inhibitor, alpha)
- Nfkbid (nuclear factor of kappa light polypeptide gene enhancer in B cells inhibitor, delta)
- Nhej1 (non-homologous end joining factor 1)
- Nlrp10 (NLR family, pyrin domain containing 10)
- Nup98 (nucleoporin 98)
- Pax5 (paired box 5)
- Pik3cd (phosphatidylinositol-4,5-bisphosphate 3-kinase catalytic subunit delta)
- Polq (polymerase (DNA directed), theta)
- Pou2af1 (POU domain, class 2, associating factor 1)
- Pou2f2 (POU domain, class 2, transcription factor 2)
- Prkd2 (protein kinase D2)
- Ptgs2 (prostaglandin-endoperoxide synthase 2)
- Pvr (poliovirus receptor)
- Rasgrp3 (RAS, guanyl releasing protein 3)
- Rcc1l (reculator of chromosome condensation 1 like)
- Rel (Rel proto-oncogene, NFKB subunit)
- Rela (Rela proto-oncogene, NFKB subunit)
- Rfx5 (regulatory factor X, 5 (influences HLA class II expression))
- Rif1 (replication timing regulatory factor 1)
- Rnf168 (ring finger protein 168)
- Rnf8 (ring finger protein 8)
- Rragc (Ras-related GTP binding C)
- Rsad2 (radical S-adenosyl methionine domain containing 2)
- Ruvbl2 (RuvB-like AAA ATPase 2)
- Sash3 (SAM and SH3 domain containing 3)
- Sdc1 (syndecan 1)
- Sh2d1a (SH2 domain containing 1A)
- Sh2d3c (SH2 domain containing 3C)
- Sh3bp2 (SH3-domain binding protein 2)
- Spib (Spi-B transcription factor (Spi-1/PU.1 related))
- Spns2 (SPNS lysolipid transporter 2, sphingosine-1-phosphate)
- Sppl2a (signal peptide peptidase like 2A)
- Stat6 (signal transducer and activator of transcription 6)
- Syk (spleen tyrosine kinase)
- Tlr7 (toll-like receptor 7)
- Tlr8 (toll-like receptor 8)
- Tnf (tumor necrosis factor)
- Tnfrsf13b (tumor necrosis factor receptor superfamily, member 13b)
- Tnfrsf13c (tumor necrosis factor receptor superfamily, member 13c)
- Tnfrsf1a (tumor necrosis factor receptor superfamily, member 1a)
- Traf5 (TNF receptor-associated factor 5)
- Tyk2 (tyrosine kinase 2)
- Vav1 (vav guanine nucleotide exchange factor 1)
- Vav2 (vav guanine nucleotide exchange factor 2)
- Xbp1 (X-box binding protein 1)
- Zeb1 (zinc finger E-box binding homeobox 1)
- Zfp574 (zinc finger protein 574)
